Organism: Homo sapiens
Source: ChEA3 tissue library, osteoblast
Content: genes co-expressed with the factor in samples of this tissue

Co-expressed genes (1):
- XK (X-linked Kx blood group antigen, Kell and VPS13A binding protein)

Transcription factor: NEUROD6 (neuronal differentiation 6)
